cellular response to nitrite (GO:0071250)
Rattus norvegicus, miEAA, GO Annotations indirect mature

microRNAs (2):
- rno-miR-206-3p
- rno-miR-433-3p
